Organism: Homo sapiens
Source: Enrichr library Enrichr Users Contributed Lists 2020
Set type: gene lists contributed by users
Resource: https://maayanlab.cloud/Enrichr

Genes (77):
ACAT2, ACLY, AHCY, ANK3, ARPC5, ARRB1, ATP1A1, ATP1A3, ATP2B3, BCAP31, CADM3, CAPG, CAPNS1, CBLN1, CBR1, CD47, CD99L2, CIRBP, CLASP1, CRAT, CS, CYB5A, CYB5R1, DMXL2, DUSP3,
ERLIN2, ERP29, GGH, GPD1, GSTM3, HNRNPDL, HNRNPR, HP1BP3, HRAS, HSPD1, HUWE1, LASP1, LRP1, LSM2, MAP1B, MAP6, MARCKS, MYH9, MYO18A, NDRG2, NPM1, NUMA1, PFN1, PLEC, POLDIP3,
PPIA, PSAP, PSMB1, RAB10, RAB35, RAB37, RPL22, RTN1, SLC25A22, SNRPA, SOD1, SPCS3, SPTAN1, SYN3, SYNCRIP, SYP, TCP1, THUMPD1, TPT1, TPT1P8, TRIM28, TXN, TXN2, YWHAB, YWHAH,
YWHAQ, YWHAZ

Set: klf7 list
